Organism: Saccharomyces cerevisiae S288C
Source: Saccharomyces Genome Database phenotype annotations

Genes whose perturbation gives this phenotype (1):
- LTV1 (ribosome biogenesis protein LTV1): null, homozygous diploid, minimal media (SC), addition of exogenous sodium thiosulfate, an antioxidant, enhances the growth of the null mutant rel PMID:42340369

Phenotype: growth in exponential phase: increased (sodium thiosulfate)
Parent terms: is a growth in exponential phase: increased
